# Coxsackievirus A13 2c

Organism: Homo sapiens
Source: Enrichr library Virus-Host PPI P-HIPSTer 2020
Set type: human proteins that interact, or are predicted to interact, with a virus or viral protein
Resource: http://phipster.org/

Genes (27):
TERF1 BRCA1 YWHAQ ATAD3A TK1 TAP2 STAT3 ARRB2 GRB2 PAICS VCP AFG2B SRC ATM PSMC2 YWHAH YWHAE YWHAG SPG7 YWHAZ FIGNL1 YWHAB PSMC4 TERF2 PSMC1
SFN STAT1
